Organism: Mus musculus
Source: DIANA-TarBase v9

Targets supported by HITS-CLIP (1):
Pbk

microRNA: mmu-miR-669b-3p
